EXD3 (Homo sapiens): relations recorded in curated interaction databases

EXD3 interacts with CUL1 (IntAct/BioGRID) [PMID 21145461]; DAZAP2 (IntAct/BioGRID/HPRD) [PMID 16189514, 19060904]; GASK1B (BioGRID) [PMID 33961781]; HNRNPL (BioGRID) [PMID 28611215]; NR3C1 (BioGRID) [PMID 31182584]; PLSCR1 (IntAct/BioGRID/HPRD) [PMID 16189514]; PSME4 (BioGRID) [PMID 33961781]; TMBIM6 (BioGRID) [PMID 33961781].